Organism: Homo sapiens
Source: Probes & Drugs

Targets (5):
- NFKB1 (nuclear factor kappa B subunit 1): inhibitor
- REL (REL proto-oncogene, NF-kB subunit): inhibitor
- RELA (RELA proto-oncogene, NF-kB subunit): inhibitor
- RELB (RELB proto-oncogene, NF-kB subunit): inhibitor
- NFKB2 (nuclear factor kappa B subunit 2): inhibitor

Compound: TEPILAMIDE FUMARATE
